# PMC4330252-gni-12-181-s004.pdf-124-GZF1 GZF1

Organism: Homo sapiens
Source: Enrichr library Rummagene transcription factors
Set type: gene sets mined from supplementary tables of open-access papers
Resource: https://rummagene.com/

Genes (30):
GH1 CSH1 PPP3CB BAALC NAPB GH2 CSTL1 FTSJ3 TRHR DNAJC9 IQGAP1 USP54 FAM149B1 ANXA7 CSHL1 PSMC5 CLEC2D P4HA1 ENY2 PKHD1L1 ANO2 GZF1 LIMD2 CSH2 NXT1
ECD SYBU CFAP70 CEP162 NUDT13

Study: PMC4330252
